Transcription factor: NANOG (Nanog homeobox) (part 4 of 4)
Species: Homo sapiens
Database: TFLink, small- and large-scale evidence

Targets, continued:
SLC20A2, SLC22A11, SLC22A15, SLC22A17, SLC22A23, SLC22A3, SLC22A31, SLC22A4, SLC22A5, SLC23A2, SLC24A1, SLC24A2, SLC24A3, SLC24A4, SLC25A1, SLC25A10, SLC25A11, SLC25A12, SLC25A13, SLC25A14, SLC25A15, SLC25A16, SLC25A18, SLC25A19, SLC25A20,
SLC25A21, SLC25A22, SLC25A23, SLC25A25, SLC25A26, SLC25A27, SLC25A28, SLC25A29, SLC25A3, SLC25A30, SLC25A32, SLC25A33, SLC25A34, SLC25A35, SLC25A36, SLC25A37, SLC25A38, SLC25A39, SLC25A4, SLC25A40, SLC25A42, SLC25A44, SLC25A45, SLC25A46, SLC25A48,
SLC25A5, SLC25A51, SLC25A53, SLC25A6, SLC26A10P, SLC26A11, SLC26A2, SLC26A3, SLC26A4, SLC26A5, SLC26A6, SLC26A8, SLC26A9, SLC27A1, SLC27A2, SLC27A4, SLC27A5, SLC27A6, SLC29A1, SLC29A2, SLC29A3, SLC2A1, SLC2A10, SLC2A11, SLC2A12,
SLC2A13, SLC2A14, SLC2A3, SLC2A4, SLC2A4RG, SLC2A5, SLC2A6, SLC2A8, SLC2A9, SLC30A1, SLC30A10, SLC30A2, SLC30A3, SLC30A4, SLC30A5, SLC30A6, SLC30A7, SLC30A9, SLC31A1, SLC31A2, SLC33A1, SLC33A2, SLC34A2, SLC35A1, SLC35A2,
SLC35A3, SLC35A4, SLC35A5, SLC35B1, SLC35B2, SLC35B3, SLC35B4, SLC35C1, SLC35D1, SLC35D2, SLC35D3, SLC35D4, SLC35E1, SLC35E3, SLC35E4, SLC35F1, SLC35F2, SLC35F3, SLC35F4, SLC35F5, SLC35F6, SLC35G1, SLC35G2, SLC35G6, SLC35H1,
SLC36A1, SLC36A2, SLC36A4, SLC37A1, SLC37A2, SLC37A3, SLC38A1, SLC38A12, SLC38A2, SLC38A4, SLC38A6, SLC38A7, SLC38A8, SLC38A9, SLC39A1, SLC39A10, SLC39A11, SLC39A13, SLC39A14, SLC39A3, SLC39A6, SLC39A7, SLC39A8, SLC39A9, SLC3A2,
SLC40A1, SLC41A1, SLC41A3, SLC43A1, SLC43A2, SLC43A3, SLC44A1, SLC44A2, SLC44A3, SLC45A3, SLC45A4, SLC46A1, SLC46A2, SLC46A3, SLC47A1, SLC48A1, SLC49A4, SLC4A10, SLC4A11, SLC4A1AP, SLC4A2, SLC4A3, SLC4A4, SLC4A5, SLC4A7,
SLC4A8, SLC50A1, SLC52A2, SLC5A1, SLC5A3, SLC5A6, SLC5A7, SLC5A9, SLC60A1, SLC60A2, SLC61A1, SLC66A1, SLC66A1LP, SLC66A2, SLC66A3, SLC67A2, SLC68A1, SLC6A1, SLC6A11, SLC6A12, SLC6A15, SLC6A17, SLC6A20, SLC6A4, SLC6A6,
SLC6A8, SLC6A9, SLC71A1, SLC71A2, SLC71A3P, SLC75A1, SLC7A1, SLC7A10, SLC7A11, SLC7A2, SLC7A5, SLC7A6, SLC7A6OS, SLC7A7, SLC7A8, SLC8A1, SLC8A2, SLC9A1, SLC9A2, SLC9A4, SLC9A5, SLC9A6, SLC9A7, SLC9A8, SLC9A9,
SLC9B1, SLC9B2, SLC9D1, SLCO1A2, SLCO1B3, SLCO1C1, SLCO2A1, SLCO3A1, SLCO4A1, SLCO4C1, SLCO5A1, SLF1, SLF2, SLFN12, SLFN12L, SLFN13, SLFN5, SLFNL1, SLIRP, SLIRP-OT1, SLIT1, SLIT2, SLIT3, SLITRK1, SLITRK2,
SLITRK4, SLITRK5, SLITRK6, SLK, SLMAP, SLN, SLTM, SLU7, SLX4, SLX4IP, SLX9, SMAD1, SMAD2, SMAD3, SMAD4, SMAD5, SMAD6, SMAD7, SMAGP, SMAP1, SMAP2, SMARCA2, SMARCA4, SMARCA5, SMARCAD1,
SMARCAL1, SMARCB1, SMARCC1, SMARCC2, SMARCD1, SMARCD2, SMARCE1, SMC1A, SMC1B, SMC2, SMC3, SMC4, SMC5, SMCHD1, SMCO4, SMCR8, SMDT1, SMG1, SMG5, SMG6, SMG7, SMG8, SMG9, SMIM1, SMIM10,
SMIM10L1, SMIM10L2A, SMIM10L2B, SMIM12, SMIM13, SMIM14, SMIM15, SMIM19, SMIM20, SMIM24, SMIM26, SMIM29, SMIM30, SMIM32, SMIM36, SMIM41, SMIM5, SMIM7, SMIM8, SMKR1, SMLR1, SMNDC1, SMO, SMOC1, SMOX,
SMPD1, SMPD2, SMPD3, SMPD4, SMPDL3A, SMPDL3B, SMS, SMTN, SMTNL1, SMU1, SMUG1, SMURF2, SMYD1, SMYD2, SMYD3, SMYD4, SMYD5, SNAI1, SNAI2, SNAI3, SNAP23, SNAP25, SNAP29, SNAP47, SNAPC1,
SNAPC2, SNAPC3, SNAPC4, SNAPC5, SNAPIN, SNCA, SNCB, SND1, SNED1, SNF8, SNIP1, SNN, SNORC, SNPH, SNRK, SNRNP200, SNRNP25, SNRNP27, SNRNP35, SNRNP40, SNRNP48, SNRNP70, SNRPA, SNRPA1, SNRPB,
SNRPB2, SNRPC, SNRPD1, SNRPD2, SNRPD3, SNRPE, SNRPF, SNRPG, SNRPN, SNTA1, SNTB2, SNTG1, SNTG2, SNTN, SNU13, SNUPN, SNURF, SNW1, SNX1, SNX10, SNX11, SNX12, SNX13, SNX14, SNX15,
SNX16, SNX17, SNX18, SNX19, SNX2, SNX21, SNX22, SNX24, SNX25, SNX27, SNX29, SNX3, SNX31, SNX32, SNX33, SNX4, SNX5, SNX6, SNX7, SNX8, SNX9, SOAT1, SOBP, SOCS1, SOCS2,
SOCS3, SOCS4, SOCS5, SOCS6, SOCS7, SOD1, SOD2, SOD3, SOHLH2, SON, SORBS1, SORBS2, SORBS3, SORCS1, SORCS2, SORCS3, SORD, SORL1, SORT1, SOS1, SOS2, SOST, SOWAHA, SOWAHB, SOWAHC,
SOWAHD, SOX1, SOX11, SOX12, SOX13, SOX14, SOX15, SOX17, SOX2, SOX21, SOX3, SOX30, SOX4, SOX5, SOX6, SOX7, SOX8, SOX9, SP1, SP110, SP140, SP140L, SP2, SP3, SP4,
SP5, SP7, SP8, SP9, SPA17, SPACA1, SPACA5, SPACA6, SPACA9, SPACDR, SPAG1, SPAG16, SPAG17, SPAG4, SPAG5, SPAG6, SPAG7, SPAG8, SPAG9, SPARC, SPART, SPAST, SPATA1, SPATA12, SPATA17,
SPATA18, SPATA2, SPATA20, SPATA24, SPATA2L, SPATA33, SPATA4, SPATA6, SPATA6L, SPATA7, SPATC1L, SPATS2, SPATS2L, SPC24, SPC25, SPCS1, SPCS2, SPCS3, SPDL1, SPDYC, SPECC1, SPECC1L, SPEF1, SPEF2, SPEG,
SPEN, SPESP1, SPG11, SPG21, SPG7, SPHK1, SPHK2, SPHKAP, SPIB, SPIC, SPICE1, SPIDR, SPIN1, SPIN2A, SPIN2B, SPIN3, SPIN4, SPINDOC, SPINK1, SPINK5, SPINK9, SPINT1, SPINT2, SPIRE1, SPIRE2,
SPMIP10, SPMIP3, SPMIP4, SPNS1, SPO11, SPOCD1, SPOCK1, SPOCK2, SPON1, SPON2, SPOP, SPOPL, SPOUT1, SPP1, SPPL2A, SPPL2B, SPPL3, SPR, SPRED1, SPRED2, SPRED3, SPRING, SPRY1, SPRY2, SPRY4,
SPRYD3, SPRYD4, SPRYD7, SPSB1, SPSB2, SPSB3, SPSB4, SPTAN1, SPTB, SPTBN1, SPTBN4, SPTLC1, SPTLC2, SPTLC3, SPTSSA, SPTSSB, SPTY2D1, SPX, SQLE, SQOR, SQSTM1, SRA1, SRARP, SRBD1, SRCAP,
SRCIN1, SRD5A1, SRD5A3, SREBF1, SREBF2, SREK1, SREK1IP1, SRF, SRFBP1, SRGAP1, SRGAP2, SRGAP3, SRGN, SRI, SRM, SRP14, SRP19, SRP54, SRP68, SRP72, SRP9, SRPK1, SRPK2, SRPRA, SRPRB,
SRPX, SRR, SRRD, SRRM1, SRRM2, SRRM3, SRRM4, SRRM5, SRRT, SRSF1, SRSF10, SRSF11, SRSF12, SRSF2, SRSF3, SRSF4, SRSF5, SRSF6, SRSF7, SRSF8, SRSF9, SRXN1, SRY, SS18, SS18L1,
SS18L2, SSB, SSBP1, SSBP2, SSBP3, SSBP4, SSC4D, SSH1, SSH2, SSH3, SSNA1, SSPN, SSR1, SSR2, SSR3, SSR4, SSRP1, SST, SSTR1, SSTR2, SSU72, SSX2IP, ST13, ST18, ST20,
ST3GAL1, ST3GAL2, ST3GAL3, ST3GAL4, ST3GAL5, ST3GAL6, ST6GAL1, ST6GAL2, ST6GALNAC2, ST6GALNAC3, ST6GALNAC4, ST6GALNAC5, ST7, ST7L, ST8SIA2, ST8SIA4, ST8SIA5, ST8SIA6, STAC, STAC3, STAG1, STAG2, STAG3, STAM, STAM2,
STAMBP, STAP2, STAR, STARD10, STARD13, STARD3, STARD3NL, STARD4, STARD5, STARD6, STARD7, STARD9, STAT1, STAT2, STAT3, STAT4, STAT5B, STAT6, STAU1, STAU2, STC1, STC2, STEAP1, STEAP1B, STEAP2,
STEAP3, STEAP4, STEEP1, STIL, STIM1, STIM2, STIMATE, STIMATE-MUSTN1, STIP1, STK10, STK11, STK11IP, STK16, STK17A, STK17B, STK25, STK26, STK3, STK32A, STK32B, STK32C, STK33, STK35, STK36, STK38,
STK38L, STK4, STK40, STKLD1, STMN1, STMN2, STMN3, STMP1, STN1, STOM, STOML1, STOML2, STON2, STOX1, STOX2, STPG1, STPG2, STRA6, STRADA, STRADB, STRAP, STRBP, STRIP1, STRIP2, STRN,
STRN3, STT3A, STT3B, STUB1, STUM, STX10, STX11, STX12, STX16, STX16-NPEPL1, STX17, STX18, STX1A, STX2, STX3, STX4, STX6, STX7, STX8, STXBP2, STXBP3, STXBP4, STXBP5, STXBP5L, STXBP6,
STYK1, STYX, STYXL1, STYXL2, SUB1, SUCLA2, SUCLG1, SUCLG2, SUCO, SUDS3, SUFU, SUGCT, SUGP1, SUGP2, SUGT1, SULF1, SULF2, SULT1C2, SULT6B1, SUMF1, SUMF2, SUMO1, SUMO2, SUN1, SUN2,
SUN3, SUOX, SUPT16H, SUPT20H, SUPT3H, SUPT4H1, SUPT5H, SUPT6H, SUPT7L, SUPV3L1, SURF1, SURF2, SURF4, SURF6, SUSD1, SUSD3, SUSD4, SUSD5, SUSD6, SUV39H2, SUZ12, SV2A, SV2B, SV2C, SVBP,
SVIL, SVIP, SVOP, SVOPL, SWAP70, SWI5, SWSAP1, SWT1, SYAP1, SYBU, SYCE1L, SYCE2, SYCE3, SYCN, SYCP2, SYCP2L, SYDE1, SYDE2, SYF2, SYK, SYMPK, SYN1, SYN2, SYN3, SYNCRIP,
SYNDIG1, SYNDIG1L, SYNE1, SYNE2, SYNE4, SYNGAP1, SYNGR2, SYNGR3, SYNGR4, SYNJ1, SYNJ2, SYNJ2BP, SYNJ2BP-COX16, SYNM, SYNPO2, SYNPR, SYNRG, SYP, SYPL1, SYPL2, SYS1, SYS1-DBNDD2, SYT1, SYT10, SYT12,
SYT13, SYT14, SYT16, SYT17, SYT2, SYT4, SYT5, SYT6, SYT7, SYTL1, SYTL2, SYTL3, SYVN1, SZRD1, SZT2, TAAR6, TAB1, TAB2, TAB3, TACC1, TACC2, TACC3, TACO1, TACR1, TADA1,
TADA2B, TADA3, TAF1, TAF10, TAF11, TAF12, TAF13, TAF15, TAF1A, TAF1B, TAF1C, TAF1D, TAF2, TAF3, TAF4, TAF4B, TAF5, TAF5L, TAF6, TAF6L, TAF7, TAF8, TAF9, TAFA1, TAFA2,
TAFA3, TAFA4, TAFAZZIN, TAGLN, TAGLN2, TAGLN3, TAL1, TALDO1, TAMALIN, TAMM41, TANC1, TANGO2, TANGO6, TANK, TAOK1, TAOK2, TAOK3, TAP1, TAP2, TAPBPL, TAPT1, TARBP1, TARBP2, TARDBP, TARS1,
TARS2, TAS1R1, TAS2R14, TAS2R7, TAS2R8, TASOR, TASOR2, TASP1, TATDN1, TATDN2, TATDN3, TAX1BP1, TAX1BP3, TBC1D1, TBC1D10B, TBC1D10C, TBC1D12, TBC1D13, TBC1D14, TBC1D15, TBC1D16, TBC1D17, TBC1D19, TBC1D2, TBC1D20,
TBC1D22A, TBC1D22B, TBC1D23, TBC1D24, TBC1D2B, TBC1D30, TBC1D31, TBC1D32, TBC1D4, TBC1D5, TBC1D7, TBC1D8, TBC1D8B, TBC1D9, TBC1D9B, TBCA, TBCB, TBCC, TBCCD1, TBCD, TBCE, TBCEL, TBCK, TBK1, TBKBP1,
TBL1X, TBL1XR1, TBL1Y, TBL2, TBL3, TBP, TBPL1, TBR1, TBX15, TBX18, TBX2, TBX20, TBX22, TBX3, TBX4, TBX5, TBX6, TBXA2R, TBXAS1, TBXT, TC2N, TCAF1, TCAIM, TCAP, TCEA1,
TCEA2, TCEA3, TCEAL1, TCEAL7, TCEAL8, TCEANC, TCEANC2, TCERG1, TCERG1L, TCF12, TCF15, TCF19, TCF20, TCF21, TCF24, TCF25, TCF3, TCF4, TCF7, TCF7L1, TCF7L2, TCFL5, TCHP, TCIM, TCIRG1,
TCL1A, TCN2, TCOF1, TCP1, TCP11L1, TCP11L2, TCTA, TCTN1, TCTN2, TCTN3, TDG, TDH, TDP1, TDP2, TDRD10, TDRD12, TDRD3, TDRD5, TDRD7, TDRKH, TDRP, TEAD1, TEAD2, TEAD3, TEAD4,
TEC, TECPR1, TECPR2, TECR, TECTA, TEDC1, TEDC2, TEF, TEFM, TEK, TEKT1, TEKT2, TEKT3, TELO2, TEN1, TENM2, TENM3, TENM4, TENT2, TENT4A, TENT4B, TENT5A, TENT5B, TENT5C, TEP1,
TEPSIN, TERF1, TERF2, TERF2IP, TERT, TES, TESC, TESK1, TESK2, TESMIN, TET1, TET2, TET3, TEX10, TEX14, TEX15, TEX2, TEX22, TEX26, TEX261, TEX264, TEX38, TEX44, TEX52, TEX53,
TEX56P, TEX9, TFAM, TFAP2A, TFAP2B, TFAP2C, TFAP2D, TFAP2E, TFAP4, TFB1M, TFB2M, TFCP2, TFCP2L1, TFDP1, TFDP2, TFE3, TFEB, TFEC, TFG, TFIP11, TFPI, TFPI2, TFPT, TFR2, TFRC,
TG, TGDS, TGFA, TGFB1, TGFB1I1, TGFB2, TGFBI, TGFBR1, TGFBR2, TGFBR3, TGFBRAP1, TGIF1, TGIF2, TGIF2-RAB5IF, TGM6, TGOLN2, TGS1, THADA, THAP1, THAP10, THAP11, THAP12, THAP2, THAP3, THAP4,
THAP5, THAP6, THAP7, THAP8, THAP9, THBD, THBS1, THBS2, THBS3, THBS4, THEM4, THEM6, THG1L, THNSL1, THNSL2, THOC1, THOC3, THOC5, THOC6, THOC7, THOP1, THRA, THRAP3, THRB, THSD4,
THSD7A, THSD8, THTPA, THUMPD1, THUMPD2, THUMPD3, THY1, THYN1, TIA1, TIAL1, TIAM1, TIAM2, TICAM2, TICRR, TIFA, TIGAR, TIGD1, TIGD2, TIGD3, TIGD4, TIGD5, TIGD6, TIGD7, TIGIT, TIMCC,
TIMELESS, TIMM10, TIMM10B, TIMM13, TIMM17A, TIMM17B, TIMM21, TIMM22, TIMM23, TIMM23B, TIMM29, TIMM44, TIMM50, TIMM8B, TIMM9, TIMMDC1, TIMP2, TIMP3, TIMP4, TINAGL1, TINCR, TINF2, TIPARP, TIPE1, TIPIN,
TIPRL, TIRAP, TJAP1, TJP1, TJP2, TJP3, TK1, TK2, TKFC, TKT, TLCD1, TLCD2, TLCD3A, TLCD3B, TLCD4, TLCD4-RWDD3, TLCD5, TLDC2, TLE1, TLE2, TLE3, TLE4, TLE5, TLE6, TLK1,
TLK2, TLL1, TLL2, TLN1, TLN2, TLNRD1, TLR1, TLR2, TLR3, TLR5, TLR6, TLX1, TLX2, TLX3, TM2D1, TM2D2, TM2D3, TM4SF18, TM4SF4, TM7SF2, TM7SF3, TM9SF1, TM9SF2, TM9SF3, TM9SF4,
TMA16, TMA7, TMBIM1, TMBIM4, TMBIM6, TMC1, TMC4, TMC5, TMC6, TMC7, TMC8, TMCC1, TMCC2, TMCC3, TMCO1, TMCO4, TMCO6, TMED1, TMED10, TMED2, TMED3, TMED4, TMED5, TMED7, TMED8,
TMED9, TMEFF1, TMEFF2, TMEM100, TMEM101, TMEM102, TMEM105, TMEM106B, TMEM106C, TMEM107, TMEM108, TMEM109, TMEM11, TMEM114, TMEM115, TMEM116, TMEM117, TMEM120A, TMEM121, TMEM121B, TMEM123, TMEM125, TMEM126A, TMEM126B, TMEM127,
TMEM128, TMEM129, TMEM131, TMEM131L, TMEM132A, TMEM132B, TMEM132D, TMEM132E, TMEM134, TMEM135, TMEM138, TMEM139, TMEM141, TMEM143, TMEM144, TMEM145, TMEM147, TMEM14A, TMEM14B, TMEM14C, TMEM150A, TMEM150C, TMEM154, TMEM158, TMEM160,
TMEM161A, TMEM161B, TMEM163, TMEM165, TMEM167A, TMEM167B, TMEM168, TMEM169, TMEM17, TMEM170A, TMEM170B, TMEM171, TMEM175, TMEM176A, TMEM177, TMEM178A, TMEM178B, TMEM179, TMEM179B, TMEM18, TMEM181, TMEM182, TMEM183A, TMEM184B, TMEM184C,
TMEM185A, TMEM185B, TMEM186, TMEM187, TMEM192, TMEM198, TMEM200A, TMEM200B, TMEM200C, TMEM201, TMEM203, TMEM205, TMEM208, TMEM209, TMEM212, TMEM213, TMEM214, TMEM215, TMEM216, TMEM217, TMEM219, TMEM220, TMEM221, TMEM222, TMEM223,
TMEM229A, TMEM230, TMEM231, TMEM232, TMEM234, TMEM237, TMEM238, TMEM242, TMEM243, TMEM245, TMEM248, TMEM25, TMEM250, TMEM253, TMEM254, TMEM255B, TMEM256, TMEM256-PLSCR3, TMEM258, TMEM259, TMEM26, TMEM260, TMEM263, TMEM267, TMEM268,
TMEM271, TMEM272, TMEM275, TMEM33, TMEM35A, TMEM35B, TMEM37, TMEM38A, TMEM38B, TMEM39A, TMEM39B, TMEM41A, TMEM41B, TMEM42, TMEM43, TMEM44, TMEM45A, TMEM47, TMEM50A, TMEM50B, TMEM51, TMEM52, TMEM53, TMEM59, TMEM59L,
TMEM60, TMEM61, TMEM62, TMEM63A, TMEM63C, TMEM64, TMEM65, TMEM67, TMEM68, TMEM69, TMEM70, TMEM72, TMEM74, TMEM74B, TMEM79, TMEM80, TMEM82, TMEM86A, TMEM87A, TMEM87B, TMEM88, TMEM8B, TMEM91, TMEM92, TMEM94,
TMEM97, TMEM98, TMEM9B, TMF1, TMIE, TMOD1, TMOD2, TMOD3, TMPO, TMPPE, TMPRSS11F, TMPRSS12, TMPRSS13, TMPRSS15, TMPRSS2, TMPRSS3, TMPRSS4, TMPRSS7, TMSB10, TMSB4X, TMT1A, TMT1B, TMTC1, TMTC2, TMTC3,
TMTC4, TMUB1, TMUB2, TMX1, TMX2, TMX3, TMX4, TNC, TNFAIP1, TNFAIP2, TNFAIP3, TNFAIP8, TNFRSF10A, TNFRSF10B, TNFRSF10C, TNFRSF10D, TNFRSF11A, TNFRSF11B, TNFRSF12A, TNFRSF13C, TNFRSF19, TNFRSF1A, TNFRSF1B, TNFRSF21, TNFRSF25,
TNFRSF8, TNFRSF9, TNFSF11, TNFSF12, TNFSF13, TNFSF13B, TNFSF8, TNFSF9, TNIK, TNIP1, TNIP2, TNK1, TNK2, TNKS, TNKS2, TNNC1, TNNC2, TNNI3K, TNNT1, TNNT3, TNPO1, TNPO2, TNPO3, TNRC18, TNRC6A,
TNRC6B, TNRC6C, TNS1, TNS2, TNS3, TNS4, TOB1, TOB2, TOE1, TOGARAM1, TOGARAM2, TOLLIP, TOM1L1, TOM1L2, TOMM20, TOMM20L, TOMM22, TOMM34, TOMM40, TOMM40L, TOMM5, TOMM6, TOMM7, TOMM70, TONSL,
TOP1, TOP1MT, TOP2A, TOP2B, TOP3A, TOP3B, TOP6BL, TOPBP1, TOPORS, TOR1A, TOR1AIP1, TOR1AIP2, TOR1B, TOR2A, TOR3A, TOR4A, TOX, TOX2, TOX3, TOX4, TP53, TP53BP1, TP53BP2, TP53I13, TP53I3,
TP53INP1, TP53INP2, TP53RK, TP53TG5, TP73, TPBG, TPBGL, TPCN1, TPCN2, TPD52, TPD52L1, TPD52L2, TPGS1, TPGS2, TPH2, TPI1, TPK1, TPM1, TPM2, TPM3, TPM4, TPMT, TPP1, TPP2, TPPP,
TPR, TPRA1, TPRG1, TPRG1L, TPRKB, TPRN, TPRX1, TPST1, TPT1, TPX2, TRA2A, TRA2B, TRABD, TRABD2A, TRABD2B, TRAC, TRADD, TRAF1, TRAF2, TRAF3IP2, TRAF4, TRAF5, TRAF6, TRAF7, TRAFD1,
TRAIP, TRAJ23, TRAJ24, TRAJ25, TRAJ26, TRAJ30, TRAJ31, TRAJ40, TRAK1, TRAK2, TRAM1, TRAM1L1, TRAM2, TRAP1, TRAPPC1, TRAPPC10, TRAPPC11, TRAPPC12, TRAPPC13, TRAPPC14, TRAPPC2, TRAPPC2B, TRAPPC2L, TRAPPC3, TRAPPC4,
TRAPPC5, TRAPPC6A, TRAPPC6B, TRAPPC8, TRAPPC9, TRAV12-1, TRAV12-2, TRAV17, TRAV23DV6, TRAV29DV5, TRAV30, TRAV36DV7, TRAV8-1, TRAV8-3, TRAV8-4, TRAV8-6, TRAV8-7, TRBJ2-1, TRBJ2-2, TRBJ2-2P, TRBJ2-3, TRBJ2-4, TRBJ2-5, TRBJ2-6, TRBJ2-7,
TRBV13, TRBV14, TRBV30, TRBV9, TRDJ1, TRDMT1, TRERF1, TREX1, TREX2, TRGJP1, TRGV1, TRGV3, TRGV8, TRGV9, TRHDE, TRIAP1, TRIB1, TRIB2, TRIL, TRIM11, TRIM13, TRIM14, TRIM17, TRIM2, TRIM21,
TRIM22, TRIM23, TRIM24, TRIM25, TRIM26, TRIM28, TRIM29, TRIM3, TRIM32, TRIM33, TRIM35, TRIM36, TRIM37, TRIM39, TRIM4, TRIM40, TRIM41, TRIM44, TRIM45, TRIM46, TRIM47, TRIM5, TRIM52, TRIM54, TRIM56,
TRIM58, TRIM59, TRIM6, TRIM6-TRIM34, TRIM62, TRIM65, TRIM66, TRIM67, TRIM68, TRIM69, TRIM7, TRIM71, TRIM8, TRIM9, TRIO, TRIOBP, TRIP10, TRIP11, TRIP12, TRIP13, TRIP4, TRIP6, TRIQK, TRIR, TRIT1,
TRMO, TRMT1, TRMT10A, TRMT10B, TRMT10C, TRMT11, TRMT112, TRMT13, TRMT1L, TRMT2A, TRMT44, TRMT5, TRMT6, TRMT61B, TRMT9B, TRMU, TRNAU1AP, TRNP1, TRNT1, TROAP, TRPA1, TRPC3, TRPC4, TRPC4AP, TRPC6,
TRPC7, TRPM3, TRPM4, TRPM7, TRPM8, TRPS1, TRPT1, TRPV3, TRUB1, TRUB2, TSACC, TSC1, TSC2, TSC22D1, TSC22D2, TSC22D4, TSEN15, TSEN2, TSEN34, TSEN54, TSFM, TSG101, TSGA10, TSGA10IP, TSHR,
TSHZ1, TSHZ2, TSHZ3, TSKU, TSLIG1, TSLIG2, TSLIG3A, TSLIG3B, TSLIG3C, TSLP, TSN, TSNARE1, TSNAX, TSNAX-DISC1, TSNAXIP1, TSPAN1, TSPAN10, TSPAN11, TSPAN12, TSPAN13, TSPAN15, TSPAN17, TSPAN18, TSPAN19, TSPAN2,
TSPAN3, TSPAN31, TSPAN33, TSPAN4, TSPAN5, TSPAN6, TSPAN9, TSPEAR, TSPYL1, TSPYL2, TSPYL4, TSPYL5, TSR1, TSR2, TSR3, TSSC4, TSSK3, TSSK6, TST, TSTD1, TSTD2, TSTD3P, TTBK1, TTBK2, TTC1,
TTC12, TTC13, TTC14, TTC16, TTC17, TTC19, TTC21A, TTC21B, TTC23, TTC23L, TTC24, TTC27, TTC28, TTC3, TTC31, TTC32, TTC33, TTC38, TTC39A, TTC39B, TTC4, TTC5, TTC6, TTC7A, TTC8,
TTC9, TTC9B, TTC9C, TTF1, TTF2, TTI1, TTI2, TTK, TTL, TTLL1, TTLL11, TTLL12, TTLL13, TTLL4, TTLL5, TTLL6, TTLL7, TTLL8, TTLL9, TTPA, TTPAL, TTYH1, TTYH2, TTYH3, TUB,
TUBA1A, TUBA1B, TUBA1C, TUBA4A, TUBA4B, TUBB, TUBB2A, TUBB2B, TUBB3, TUBB4A, TUBB4B, TUBB6, TUBB8, TUBD1, TUBE1, TUBG1, TUBG2, TUBGCP2, TUBGCP3, TUBGCP5, TUBGCP6, TUFM, TUFT1, TULP2, TULP3,
TULP4, TUNAR, TUSC2, TUT1, TUT4, TUT7, TVP23A, TVP23B, TVP23C, TWF1, TWF2, TWIST1, TWIST2, TWNK, TWSG1, TXK, TXLNA, TXLNG, TXN2, TXNDC11, TXNDC12, TXNDC15, TXNDC16, TXNDC17, TXNDC5,
TXNDC9, TXNIP, TXNL1, TXNL4A, TXNL4B, TXNRD1, TXNRD2, TXNRD3, TYK2, TYMP, TYMS, TYR, TYSND1, TYW1, TYW1B, TYW2, TYW3, TYW5, TZMP1, U2AF1L4, U2AF2, U2SURP, UACA, UAP1, UBA1,
UBA2, UBA3, UBA5, UBA52, UBA6, UBA7, UBAC1, UBAC2, UBALD1, UBALD2, UBAP1, UBAP1L, UBAP2, UBAP2L, UBASH3B, UBB, UBC, UBE2A, UBE2B, UBE2C, UBE2D1, UBE2D2, UBE2D3, UBE2D4, UBE2E1,
UBE2E3, UBE2F, UBE2F-SCLY, UBE2G1, UBE2G2, UBE2H, UBE2I, UBE2J1, UBE2J2, UBE2K, UBE2L3, UBE2L5, UBE2L6, UBE2M, UBE2N, UBE2O, UBE2Q1, UBE2Q2, UBE2R2, UBE2S, UBE2T, UBE2U, UBE2V1, UBE2V2, UBE2W,
UBE2Z, UBE3A, UBE3B, UBE3C, UBE3D, UBE4A, UBE4B, UBFD1, UBIAD1, UBL3, UBL4A, UBL5, UBL7, UBLCP1, UBN1, UBN2, UBOX5, UBP1, UBQLN1, UBQLN2, UBQLN4, UBR2, UBR3, UBR4, UBR5,
UBR7, UBTD1, UBTD2, UBTF, UBXN1, UBXN10, UBXN11, UBXN2A, UBXN2B, UBXN4, UBXN6, UBXN7, UBXN8, UCHL1, UCHL3, UCHL5, UCK1, UCK2, UCKL1, UCP1, UCP2, UEVLD, UFC1, UFD1, UFL1,
UFM1, UFSP1, UFSP2, UGCG, UGDH, UGGT1, UGGT2, UGP2, UGT1A6, UGT2A3, UGT2B10, UGT2B11, UGT2B15, UGT2B28, UGT2B7, UGT3A1, UGT3A2, UGT8, UHMK1, UHRF1, UHRF2, UIMC1, ULBP1, ULBP2, ULBP3,
ULK2, ULK3, ULK4, UMAD1, UMODL1, UMPS, UNC119, UNC119B, UNC13A, UNC13B, UNC13C, UNC13D, UNC45A, UNC50, UNC5A, UNC5B, UNC5C, UNC5D, UNC79, UNC80, UNC93A, UNCX, UNG, UNK, UPF1,
UPF2, UPF3A, UPF3B, UPK1B, UPK3A, UPK3B, UPK3BL1, UPP1, UPP2, UPRT, UQCC1, UQCC3, UQCC4, UQCC5, UQCC6, UQCR10, UQCR11, UQCRB, UQCRC1, UQCRC2, UQCRH, UQCRHL, UQCRQ, URB1, URB2,
URGCP, URGCP-MRPS24, URI1, URM1, UROD, UROS, USB1, USE1, USF1, USF2, USF3, USH1C, USHBP1, USO1, USP1, USP10, USP12, USP13, USP14, USP15, USP16, USP18, USP19, USP2, USP21,
USP22, USP24, USP25, USP27X, USP28, USP3, USP30, USP31, USP32, USP33, USP34, USP35, USP36, USP37, USP38, USP39, USP4, USP40, USP41P, USP42, USP43, USP44, USP45, USP46, USP47,
USP48, USP49, USP5, USP51, USP53, USP54, USP6, USP6NL, USP7, USP8, USP9X, USP9Y, USPL1, UST, UTP11, UTP14A, UTP15, UTP18, UTP20, UTP23, UTP25, UTP3, UTP4, UTP6, UTRN,
UTS2, UTS2B, UTY, UVRAG, UVSSA, UXS1, UXT, VAC14, VAMP1, VAMP2, VAMP3, VAMP4, VAMP7, VAMP8, VANGL1, VANGL2, VAPA, VAPB, VARS1, VARS2, VASH1, VASH2, VASP, VAT1, VAT1L,
VAV2, VAV3, VAX1, VAX2, VBP1, VCAN, VCF1, VCL, VCP, VCPIP1, VCPKMT, VDAC1, VDAC2, VDAC3, VDR, VEGFA, VEGFB, VEGFC, VENTX, VEPH1, VEZF1, VEZT, VGF, VGLL2, VGLL3,
VGLL4, VHL, VIL1, VILL, VIM, VIP, VIPAS39, VIPR1, VIPR2, VIRMA, VKORC1, VLDLR, VMA12, VMA21, VMA22, VMAC, VMP1, VNN3P, VOPP1, VPS11, VPS13A, VPS13B, VPS13C, VPS13D, VPS16,
VPS18, VPS25, VPS26A, VPS26B, VPS26C, VPS28, VPS29, VPS33A, VPS33B, VPS35, VPS35L, VPS36, VPS37A, VPS37B, VPS37C, VPS37D, VPS39, VPS41, VPS45, VPS4A, VPS4B, VPS50, VPS51, VPS52, VPS53,
VPS54, VPS72, VPS8, VPS9D1, VRK1, VRK2, VRK3, VRTN, VSIG10, VSIG2, VSIR, VSNL1, VSTM2A, VSTM2B, VSTM2L, VSTM5, VSX1, VSX2, VTA1, VTI1A, VTI1B, VTN, VWA1, VWA2, VWA3A,
VWA3B, VWA5A, VWA5B1, VWA5B2, VWA8, VWC2, VWC2L, VWCE, VWDE, VWF, VXN, WAC, WAPL, WARS1, WARS2, WAS, WASF1, WASF2, WASF3, WASHC2A, WASHC2C, WASHC3, WASHC4, WASHC5, WASL,
WBP1, WBP11, WBP1L, WBP2, WBP4, WDCP, WDFY1, WDFY2, WDFY3, WDHD1, WDPCP, WDR1, WDR11, WDR12, WDR13, WDR17, WDR18, WDR19, WDR20, WDR24, WDR25, WDR26, WDR27, WDR3, WDR31,
WDR33, WDR35, WDR36, WDR37, WDR38, WDR41, WDR43, WDR45, WDR45B, WDR46, WDR47, WDR48, WDR49, WDR5, WDR53, WDR54, WDR55, WDR59, WDR5B, WDR6, WDR62, WDR64, WDR7, WDR70, WDR72,
WDR73, WDR74, WDR75, WDR76, WDR77, WDR81, WDR82, WDR83, WDR83OS, WDR86, WDR87, WDR89, WDR90, WDR91, WDSUB1, WDTC1, WEE1, WFDC10B, WFDC2, WFDC3, WFIKKN1, WFS1, WHAMM, WHR1, WHRN,
WIF1, WIPF1, WIPF2, WIPF3, WIPI1, WIPI2, WIZ, WLS, WNK1, WNK2, WNK3, WNT1, WNT10A, WNT10B, WNT11, WNT16, WNT2, WNT2B, WNT3, WNT5A, WNT5B, WNT6, WNT7A, WNT7B, WNT8B,
WNT9A, WNT9B, WRAP53, WRAP73, WRN, WRNIP1, WSB1, WSB2, WSCD2, WT1, WTAP, WTIP, WWC1, WWC2, WWC3, WWOX, WWP1, WWP2, WWTR1, XAB2, XBP1, XDH, XIAP, XK, XKR4,
XKR5, XKR7, XKR8, XKR9, XKRX, XPA, XPC, XPNPEP1, XPNPEP3, XPO1, XPO4, XPO5, XPO6, XPO7, XPOT, XPR1, XRCC1, XRCC2, XRCC3, XRCC4, XRCC5, XRCC6, XRN1, XRN2, XRRA1,
XTBD1, XXYLT1, XYLB, YAE1, YAF2, YAP1, YARS1, YARS2, YBEY, YBX1, YBX2, YBX3, YDJC, YEATS2, YEATS4, YES1, YIF1A, YIF1B, YIPF1, YIPF2, YIPF3, YIPF4, YIPF5, YIPF7, YJU2,
YJU2B, YKT6, YLPM1, YME1L1, YOD1, YPEL1, YPEL2, YPEL3, YPEL4, YPEL5, YRDC, YTHDC1, YTHDC2, YTHDF1, YTHDF2, YTHDF3, YWHAB, YWHAE, YWHAG, YWHAH, YWHAQ, YWHAZ, YY1, YY1AP1, ZAR1,
ZAR1L, ZBBX, ZBED1, ZBED10P, ZBED11, ZBED3, ZBED4, ZBED5, ZBED6, ZBED8, ZBED8L, ZBTB1, ZBTB10, ZBTB11, ZBTB12, ZBTB14, ZBTB16, ZBTB17, ZBTB18, ZBTB2, ZBTB20, ZBTB21, ZBTB22, ZBTB24, ZBTB25,
ZBTB26, ZBTB3, ZBTB32, ZBTB33, ZBTB34, ZBTB35, ZBTB37, ZBTB38, ZBTB39, ZBTB4, ZBTB40, ZBTB41, ZBTB42, ZBTB43, ZBTB44, ZBTB45, ZBTB46, ZBTB48, ZBTB49, ZBTB5, ZBTB6, ZBTB7A, ZBTB7B, ZBTB7C, ZBTB8A,
ZBTB8B, ZBTB9, ZC2HC1A, ZC3H10, ZC3H11A, ZC3H11D, ZC3H12A, ZC3H12C, ZC3H13, ZC3H14, ZC3H15, ZC3H18, ZC3H3, ZC3H4, ZC3H6, ZC3H7A, ZC3H7B, ZC3H8, ZC3HAV1, ZC3HAV1L, ZC3HC1, ZC4H2, ZCCHC12, ZCCHC14, ZCCHC17,
ZCCHC18, ZCCHC2, ZCCHC24, ZCCHC4, ZCCHC7, ZCCHC8, ZCCHC9, ZCRB1, ZCWPW1, ZCWPW2, ZDBF2, ZDHHC12, ZDHHC13, ZDHHC14, ZDHHC15, ZDHHC16, ZDHHC17, ZDHHC18, ZDHHC2, ZDHHC20, ZDHHC21, ZDHHC22, ZDHHC23, ZDHHC24, ZDHHC3,
ZDHHC4, ZDHHC5, ZDHHC6, ZDHHC7, ZDHHC9, ZEB1, ZEB2, ZER1, ZFAND1, ZFAND2A, ZFAND2B, ZFAND3, ZFAND4, ZFAND5, ZFAND6, ZFAT, ZFC3H1, ZFHX2, ZFHX3, ZFHX4, ZFP1, ZFP14, ZFP2, ZFP28, ZFP3,
ZFP30, ZFP36, ZFP36L1, ZFP36L2, ZFP37, ZFP41, ZFP42, ZFP57, ZFP62, ZFP64, ZFP69, ZFP69B, ZFP82, ZFP90, ZFP91, ZFP91-CNTF, ZFPL1, ZFPM2, ZFR, ZFR2, ZFTA, ZFTRAF1, ZFX, ZFY, ZFYVE1,
ZFYVE16, ZFYVE19, ZFYVE21, ZFYVE26, ZFYVE27, ZFYVE28, ZFYVE9, ZGPAT, ZGRF1, ZHX1, ZHX1-C8orf76, ZHX2, ZHX3, ZIC1, ZIC2, ZIC3, ZIC4, ZIC5, ZIK1, ZKSCAN1, ZKSCAN2, ZKSCAN3, ZKSCAN4, ZKSCAN5, ZKSCAN7,
ZKSCAN8, ZMAT1, ZMAT2, ZMAT3, ZMAT4, ZMAT5, ZMIZ1, ZMIZ2, ZMPSTE24, ZMYM1, ZMYM2, ZMYM3, ZMYM4, ZMYM5, ZMYM6, ZMYND10, ZMYND11, ZMYND12, ZMYND15, ZMYND19, ZMYND8, ZNF10, ZNF101, ZNF106, ZNF107,
ZNF112, ZNF114, ZNF117, ZNF12, ZNF121, ZNF132, ZNF133, ZNF134, ZNF135, ZNF136, ZNF138, ZNF14, ZNF140, ZNF141, ZNF142, ZNF143, ZNF146, ZNF148, ZNF154, ZNF155, ZNF16, ZNF160, ZNF165, ZNF169, ZNF17,
ZNF174, ZNF175, ZNF177, ZNF18, ZNF180, ZNF181, ZNF182, ZNF184, ZNF185, ZNF189, ZNF19, ZNF195, ZNF197, ZNF2, ZNF20, ZNF200, ZNF202, ZNF205, ZNF207, ZNF211, ZNF212, ZNF213, ZNF214, ZNF215, ZNF217,
ZNF219, ZNF221, ZNF223, ZNF224, ZNF225, ZNF226, ZNF227, ZNF229, ZNF23, ZNF230, ZNF232, ZNF233, ZNF234, ZNF235, ZNF239, ZNF24, ZNF25, ZNF250, ZNF251, ZNF253, ZNF254, ZNF256, ZNF26, ZNF260, ZNF263,
ZNF264, ZNF266, ZNF267, ZNF268, ZNF273, ZNF274, ZNF275, ZNF276, ZNF277, ZNF28, ZNF280C, ZNF280D, ZNF281, ZNF282, ZNF283, ZNF284, ZNF285, ZNF286A, ZNF286B, ZNF287, ZNF292, ZNF296, ZNF3, ZNF30, ZNF300,
ZNF302, ZNF304, ZNF311, ZNF317, ZNF318, ZNF319, ZNF32, ZNF320, ZNF321P, ZNF322, ZNF324, ZNF324B, ZNF326, ZNF329, ZNF331, ZNF334, ZNF335, ZNF337, ZNF33A, ZNF33B, ZNF34, ZNF341, ZNF343, ZNF346, ZNF347,
ZNF35, ZNF350, ZNF354A, ZNF354B, ZNF354C, ZNF362, ZNF365, ZNF367, ZNF37A, ZNF382, ZNF383, ZNF384, ZNF385A, ZNF385C, ZNF385D, ZNF391, ZNF394, ZNF396, ZNF397, ZNF398, ZNF404, ZNF408, ZNF41, ZNF410, ZNF414,
ZNF416, ZNF417, ZNF418, ZNF419, ZNF420, ZNF423, ZNF425, ZNF426, ZNF428, ZNF429, ZNF43, ZNF430, ZNF431, ZNF432, ZNF433, ZNF436, ZNF438, ZNF44, ZNF440, ZNF441, ZNF442, ZNF443, ZNF444, ZNF445, ZNF446,
ZNF449, ZNF45, ZNF451, ZNF460, ZNF461, ZNF462, ZNF468, ZNF470, ZNF471, ZNF473, ZNF474, ZNF48, ZNF483, ZNF484, ZNF485, ZNF486, ZNF487, ZNF488, ZNF490, ZNF491, ZNF493, ZNF496, ZNF497, ZNF500, ZNF501,
ZNF502, ZNF503, ZNF506, ZNF507, ZNF510, ZNF511, ZNF511-PRAP1, ZNF512, ZNF512B, ZNF513, ZNF514, ZNF516, ZNF517, ZNF518A, ZNF518B, ZNF519, ZNF521, ZNF524, ZNF525, ZNF526, ZNF527, ZNF528, ZNF529, ZNF530, ZNF532,
ZNF536, ZNF540, ZNF543, ZNF544, ZNF546, ZNF547, ZNF548, ZNF549, ZNF551, ZNF552, ZNF554, ZNF555, ZNF557, ZNF558, ZNF559, ZNF561, ZNF562, ZNF563, ZNF564, ZNF565, ZNF566, ZNF567, ZNF568, ZNF569, ZNF57,
ZNF570, ZNF571, ZNF573, ZNF574, ZNF575, ZNF576, ZNF577, ZNF578, ZNF579, ZNF580, ZNF581, ZNF582, ZNF583, ZNF584, ZNF585A, ZNF585B, ZNF586, ZNF587, ZNF587B, ZNF589, ZNF592, ZNF593, ZNF594, ZNF597, ZNF598,
ZNF599, ZNF600, ZNF605, ZNF606, ZNF607, ZNF608, ZNF609, ZNF610, ZNF611, ZNF613, ZNF614, ZNF615, ZNF616, ZNF620, ZNF621, ZNF622, ZNF623, ZNF624, ZNF625, ZNF625-ZNF20, ZNF627, ZNF628, ZNF629, ZNF638, ZNF639,
ZNF641, ZNF644, ZNF646, ZNF649, ZNF652, ZNF653, ZNF654, ZNF655, ZNF658, ZNF66, ZNF660, ZNF664, ZNF667, ZNF668, ZNF669, ZNF670, ZNF670-ZNF695, ZNF671, ZNF672, ZNF674, ZNF675, ZNF677, ZNF678, ZNF680, ZNF681,
ZNF682, ZNF684, ZNF687, ZNF688, ZNF689, ZNF691, ZNF692, ZNF695, ZNF696, ZNF697, ZNF7, ZNF70, ZNF701, ZNF703, ZNF704, ZNF706, ZNF707, ZNF708, ZNF709, ZNF71, ZNF710, ZNF711, ZNF713, ZNF714, ZNF718,
ZNF721, ZNF724, ZNF726, ZNF730, ZNF732, ZNF736, ZNF737, ZNF738, ZNF74, ZNF740, ZNF746, ZNF747, ZNF749, ZNF75A, ZNF75D, ZNF76, ZNF761, ZNF763, ZNF764, ZNF765, ZNF766, ZNF768, ZNF77, ZNF770, ZNF771,
ZNF772, ZNF773, ZNF774, ZNF775, ZNF776, ZNF778, ZNF780A, ZNF780B, ZNF781, ZNF782, ZNF783, ZNF784, ZNF785, ZNF786, ZNF787, ZNF788P, ZNF789, ZNF79, ZNF790, ZNF791, ZNF792, ZNF793, ZNF799, ZNF8, ZNF800,
ZNF804A, ZNF804B, ZNF805, ZNF808, ZNF81, ZNF813, ZNF814, ZNF816, ZNF821, ZNF823, ZNF827, ZNF829, ZNF83, ZNF830, ZNF831, ZNF835, ZNF836, ZNF837, ZNF839, ZNF84, ZNF844, ZNF845, ZNF846, ZNF85, ZNF850,
ZNF852, ZNF853, ZNF860, ZNF862, ZNF865, ZNF875, ZNF879, ZNF891, ZNF90, ZNF91, ZNF92, ZNF93, ZNFX1, ZNHIT1, ZNHIT2, ZNHIT3, ZNHIT6, ZNRD2, ZNRF1, ZNRF2, ZNRF3, ZP1, ZP3, ZPBP, ZPBP2,
ZPR1, ZRANB2, ZRANB3, ZRSR2, ZSCAN1, ZSCAN10, ZSCAN12, ZSCAN16, ZSCAN18, ZSCAN2, ZSCAN20, ZSCAN21, ZSCAN22, ZSCAN23, ZSCAN25, ZSCAN26, ZSCAN29, ZSCAN30, ZSCAN31, ZSCAN32, ZSCAN5A, ZSCAN9, ZSWIM1, ZSWIM2, ZSWIM3,
ZSWIM4, ZSWIM5, ZSWIM6, ZSWIM7, ZSWIM8, ZSWIM9, ZUP1, ZW10, ZWILCH, ZWINT, ZXDC, ZYG11A, ZYX, ZZEF1, ZZZ3
